Organism: Homo sapiens
Source: Enrichr library Rummagene kinases
Set type: gene sets mined from supplementary tables of open-access papers
Resource: https://rummagene.com/

Genes (10):
BRCA1, CTNNB1, ESR1, GNA11, KDR, MPL, NRG1, PIK3CA, RICTOR, SMO

Set: PMC10111186-Table 1.docx-0-ALK ALK
Study: PMC10111186
